Organism: Homo sapiens
Source: Enrichr library BioPlex 2017
Set type: proteins that physically interact with the named protein or belong to its complex
Resource: http://bioplex.hms.harvard.edu/

Genes (13):
- AARSD1 (alanyl-tRNA synthetase domain containing 1)
- AKTIP (AKT interacting protein)
- ALOXE3 (arachidonate epidermal lipoxygenase 3)
- C6orf141 (chromosome 6 open reading frame 141)
- CDC16 (cell division cycle 16)
- CRYL1 (crystallin lambda 1)
- FBXL9P (F-box and leucine rich repeat protein 9, pseudogene)
- HERC2 (HECT and RLD domain containing E3 ubiquitin protein ligase 2)
- HOOK3 (hook microtubule tethering protein 3)
- NCAPH2 (non-SMC condensin II complex subunit H2)
- RABGGTB (Rab geranylgeranyltransferase subunit beta)
- SELENBP1 (selenium binding protein 1)
- TNFSF13B (TNF superfamily member 13b)

Gene set: HOOK1
